Organism: Mus musculus (genes given as human orthologs)
Source: Harmonizome dataset Allen Brain Atlas Adult Mouse Brain Tissue Gene Expression Profiles
Set type: tissue
Association: gene-tissue associations by differential expression of gene across tissues
Measurement: gene expression by in situ hybridization

High expression (1643):
SUCLG1, SPTY2D1, RNF223, OR13G1, PRMT2IP, WDR76, MALL, ZSCAN29, ACTG2, CMC2, DPP6, MPDU1, EIF4B, SMPX, SPRTN, ASPHD2, ZMPSTE24, GRINA, SART3, PEX6, VWA2, CUEDC2, SEH1L, CALCR, MFAP1,
SRMS, RGL2, HAL, AVPI1, TMEM37, NXPH1, CCDC77, ACR, TSACC, MRPS21, PCM1, NELFE, TMA16, ASIC5, CALML5, GIT1, CD300LF, ZFAND2A, FAM149B1, BRD8, MAPT, CYP2U1, SNIP1, COL14A1, PAK2,
DNTTIP1, GPHA2, CCR6, KBTBD11, PIGA, NOM1, ZNF559-ZNF177, STOML2, KRT13, HMOX2, PIP4P2, SIAH3, WDR5B, TAS1R3, CMAS, LPIN3, TFE3, CTCF, MORN5, EHMT2, MARF1, TRAF1, VILL, GBGT1, CCT4,
STMN4, GRAP2, MAPRE3, MRPS15, PRKAB1, NOL3, PRRG1, LCOR, SYT13, TMEM184B, ZNF2, CD79A, TARDBP, MAP7, NAALADL1, FCGBP, ZNF329, SBNO2, RSAD1, SLC20A1, BORCS8, GPR183, TRDN, SMURF1, BIK,
PPARGC1B, PI4KA, TRIM35, RPL35A, CD248, LSM3, MAPRE1, VTA1, GPN2, ARL5A, TATDN1, RPL5, ENKD1, DNAJB8, MRPS24, DNAJC21, AKR1C3, LOC100505478, LUC7L, SIRT2, STAP1, CDX2, USP15, TKFC, RAB22A,
WDR1, CCS, FASN, FAF2, THOP1, GSTM4, CPNE1, SYCN, ZNF618, ATP5PO, RALBP1, FN3K, SOWAHD, BEND5, KRT28, FTO, SPRYD3, OLA1, RPRD2, METTL6, ORC2, SMCO1, GTF3C5, SNX20, CYP51A1,
ASPNAT, NDUFV3, UBQLN1, RFK, HDAC11, GOLT1B, HNRNPR, HOXC11, ARHGEF1, MOSPD1, CDCP2, MS4A6A, SLC25A12, RNF181, RABEPK, IKBKB, BICDL1, EXOSC2, OR4C3, MYBL2, DDIT4, CDK4, FPGS, LIMK2, PHF7,
IRAK4, DNAJB14, MT-ND3, DOCK8, WDR72, GUSB, MRPS2, S100A14, TBC1D21, EDARADD, SUMO1, LRIF1, UTP6, IRGM, ZNF358, ZNRF4, CIAO2A, MDFI, RBCK1, RPS19BP1, NDRG4, CHRNA7, VCPKMT, TAS2R1, CCDC22,
FABP5, LRPPRC, PRELID3B, CYP1B1, CCDC159, CORO1C, NYAP1, NCOA7, PPHLN1, SLC60A2, COQ10B, MNS1, TSGA10, WDFY4, MMP3, GABARAP, RNF157, TAPT1, FAM90A1, BIRC3, WSCD1, ROCK1, IQCB1, AANAT, CADPS,
BAMBI, BCS1L, EIF3B, ACBD3, IRAK3, KRT25, HSPA14, NOD1, PRUNE2, KNOP1, TIGD4, TNNI1, SHROOM1, ODF2L, RAB21, NIT1, MRPS22, RDX, SETD7, UBE2Q2, TAP1, ITGB4, SGCB, CCDC85B, PSPN,
GPR75, CDC50A, LDHC, SRR, GNG3, KASH5, CTSB, ELOF1, DGAT1, TMEM219, LRP3, RPL7A, VARS1, LUM, WDR89, RBM38, PAPPA, PIP4P1, SLC33A2, POLM, HOXC13, KCTD5, SMARCC1, ATL2, LATS1,
DDB2, PRKAR1A, MTPAP, LRSAM1, MAGI3, ADGRG7, MCM5, SEC31A, ANKRD33, CMTM3, TM9SF2, LIMS1, REEP4, AHCYL1, SLC15A5, TUBG2, WIPI2, TMT1B, CBX3, MARVELD2, ATOX1, SLC9A6, MYB, CTDSPL2, NAT9,
TEX30, TMEM185A, NFX1, STAMBPL1, SLC44A2, EDN2, SGCA, SNX8, SLC19A3, EPC1, SLC44A3, WNT10B, ALMS1, COL9A1, LAP3, CAV1, PNKP, TREX1, ANKRD13C, PTCD2, SERPIND1, CHMP1A, CEACAM19, CASKIN2, TREX2,
BMP6, HMX1, ZFP1, ABAT, LSM2, PPP1R9B, SSC5D, ATP4B, RPP21, URB2, DNAAF5, PDGFB, TTYH2, TTC9C, NTF4, PWWP2B, CNTNAP2, CPXM1, GPN3, ZDHHC6, TMPRSS5, FZD6, DBP, FLT3LG, DRG1,
CSNK2B, COL5A2, CISD2, SFRP2, MIEN1, AGPS, NCKIPSD, ARF4, APOA1, MICALL2, ZDHHC19, GPR157, TRMT10A, HLA-A, SYAP1, BRD3, TFB1M, DHRS11, FSCN3, BBS7, EIPR1, SNRPA1, YTHDF1, ZFYVE1, DDX51,
PTPN22, SLC19A2, STRA8, MANBAL, ARHGAP21, GDI2, GATA6, SSRP1, CYGB, PIK3CG, GEM, FOXL1, SLC27A4, NALCN, DIS3, ZNF511, PUM3, PFDN2, AEN, LYZL6, PCYT1B, ALKBH5, CYP2R1, GPRASP3, PHLDA1,
GPC2, CPSF3, CAVIN2, FGF9, BTN1A1, ITGA1, PRSS35, APLNR, ZNF362, MSANTD3, IFT172, FAM199X, NCCRP1, SPATA16, CDC50B, FZD8, TUFT1, FLYWCH2, MANEA, NDUFV2, SNAPIN, AKAP11, ARB2A, TAF1D, CD151,
WDR46, TMEM128, KGD4, TRABD, MRFAP1, TPRG1L, GPX7, FSHB, TCHP, PBRM1, NEUROG3, EI24, SHH, AKAP12, RPL14, IGSF6, CHAD, DDI2, SLC25A36, ABCC5, THRSP, RASSF9, CBX2, MIA2, FASTK,
OCSTAMP, IDH3G, HSPB2, ANAPC2, PRRX2, EVA1A, ANKRD65, PTER, SCAPER, REEP1, MCM8, UTS2B, MAPK12, SPATA19, RELB, FOXR1, C19orf53, MRPL12, MTIF3, RETREG3, UBE2G2, ETNK1, HTR7, EGFL6, NUTF2,
PTOV1, RHEBL1, IZUMO3, ETHE1, SPACA4, TSC22D4, SMO, RHOA, DCAF12L2, CHPT1, GPR108, SLC22A8, UBE2N, TRIM68, CMTM5, VAC14, SMIM14, UNC119, TAPBP, HILPDA, AHSG, COQ5, KLK6, DHX34, JUNB,
PILRB, AMDHD2, SLC7A6OS, SCOC, CMTM4, ADCYAP1R1, OTOP3, RWDD2B, C6orf136, EMC9, MOAP1, MC4R, ESPL1, TULP1, POPDC2, CCDC169-SOHLH2, CCM2, PRRX1, MAP7D1, PDZK1IP1, DNAAF9, NUDCD3, ADAT2, CCL21, TMEM25,
CDS2, ZBTB24, FAM219B, GLOD4, SLC9A8, CBX8, SYT3, S100A5, RND3, PAK4, TMC3, PIGF, RBP4, FNBP4, PLAAT5, SUPT6H, ATP5MJ, IL7, MRPS5, NDUFV1, HEBP2, RBM4B, MTMR3, DLX2, SLC7A5,
CHRM2, GINS4, BEST2, MBP, TM7SF2, BLTP3A, DAPL1, ST8SIA1, MAFG, TNNI3, HAUS2, SLC16A6, CCDC34, NRG4, MED18, FANCE, EAF2, RPS11, GSDME, ABCA7, TIRAP, NRCAM, IL12RB1, LAMB2, MTDH,
HAX1, RPS6KA6, NFKBIE, PTPN14, MOB3C, LAT2, EIF4E2, KMT2B, TREML1, SLC9A1, QPCT, ITIH5, GMDS, PRELID3A, HMGXB3, ADORA3, MFSD1, JUN, WNT8B, SYT15, RPS24, SOX21, NPEPL1, A4GNT, RAB13,
DTX3, C19orf47, PSIP1, GBA2, NSG1, GPM6A, KRT81, NFAT5, ERBB2, SVIP, TNFRSF14, DDIT4L, SNURF, DPYSL2, GSDMD, SLC16A5, LRRIQ3, DOK4, CYB5R1, GATA2, KCNC4, TRIM28, PCNX3, NACA, TMEM33,
AGPAT4, ANKRD11, PTDSS2, RNF121, RPTOR, SMIM1, SNPH, VPS37C, S100A10, TGIF2LX, THAP2, NUP43, PPL, SLC38A1, RGS19, TGFB3, FLNC, SLC26A8, TATDN2, AMBN, IRF9, COPS7B, STUB1, TBC1D31, NDUFA12,
EPB41L5, CENPQ, KPNA7, EIF4E, MECOM, HIP1, FDPS, RPL23, KCNA7, DET1, ZFAND5, GGT6, RPS20, NXNL2, ZNF174, TNFRSF21, DIO1, LEFTY1, STKLD1, SIRT5, UBASH3A, MKNK2, GPR84, ADAM9, PAQR7,
RPP14, ATRIP, HOXC10, GHITM, MECP2, NR2C2AP, KDM3B, AMPH, SERINC4, SPATA9, PGD, OR4K1, P2RX4, GBX2, SCFD1, YIPF7, PACS2, ADAM7, HCRTR1, ZSWIM9, CAVIN1, CRABP2, KHK, SRPRA, TCERG1L,
SAMD3, USP21, MAGED1, PAPOLA, SMIM20, TEX264, ANKRD10, NUDT9, KCNH2, IDNK, SOD1, PLSCR4, C2orf76, TTBK1, RCAN1, WWP1, ZNF770, COX11, ISG15, MED8, MARS1, CCNA1, MOCS2, CCR4, RAPGEF1,
TINF2, ACYP2, EDN3, MS4A13, SSBP1, CFAP221, FBXL9P, SGCD, C9orf72, ATR, SMIM24, FNDC11, B4GALT5, PKIA, LAD1, TMCC3, CYB5D2, ZFP30, FAM114A2, SCGB1A1, PPM1D, MID1, TRIP4, CHPF2, LAMP3,
LRCH4, SLC2A6, MYL6, ALDH1L2, TIMM9, TMC1, NDUFB4, CFAP74, ADPRH, SERPINA12, DNAJC25, SLC38A11, ARL6IP6, NAPRT, RPS13, AHNAK2, OSBPL7, IL6R, DNAJC8, ARHGDIG, RSPO2, BAZ2A, MAF1, PHOX2A, TEK,
RPL37A, FRMD4B, SNX11, ZC3H11D, RASA1, OR1D2, PROKR2, ACTBL2, BET1L, RTKN2, OR4C45, COL7A1, SMAD7, GPT, AFAP1, INTS9, FERMT3, SH2B2, SLC11A2, LARP4B, TARS2, TUSC2, CCNO, MTHFD2, CIDEC,
ALKBH3, ZNF775, PTP4A1, NLRP10, NFE2L2, ANKAR, MFN2, SCAP, C1QTNF2, MRPL54, FARS2, HNRNPAB, BCL9L, NUDCD2, EEF1E1, ICAM1, ANKRD27, TRRAP, BOLA3, MAPKAP1, MMP23B, PRAF2, TMUB1, ELMOD1, CREB3L3,
ZDHHC21, RFC3, PHKG2, EMILIN2, STOX1, NANOG, PELI2, NR1H3, AKR1D1, CALML4, TMEM81, CARNS1, HUWE1, NCAPD2, SUPV3L1, SLC18A1, RGS6, TGM1, KIFC2, N4BP2, NOC2L, METTL18, TSPAN17, MYLK4, C19orf25,
RMND5A, BTK, SVIL, PMS1, TMEM231, IL17A, C1orf74, ZNF24, F2RL3, ASGR1, FBXO5, RAD54L, GPR87, PPP1R14B, FAM209B, METAP1D, ABCC10, PARP16, ERF, HDLBP, MRPL33, CDC34, MAOA, OR2C1, ACTR1A,
MED31, MESP2, SOX15, KLF7, THADA, ERH, TRAPPC1, SSR2, SSBP2, IWS1, ZP3, PCBD2, RETREG1, ANKRD49, ABTB2, GPHB5, SLC38A7, PACS1, TRARG1, AIF1L, PHF6, RHOF, UQCRC1, HES7, KANSL3,
CASS4, ADGRE1, RNF151, BID, WDR27, PGC, MSMO1, GHRH, RNF133, ZNF623, DND1, NRAP, AK3, HK2, RIOK3, TRIM36, DDX27, TBX15, ZNF212, NMUR2, HOXC6, AGAP1, CLDND2, IL18RAP, TPPP3,
JADE1, STRIP1, RPAP1, TBC1D2, ZBTB1, DUSP11, ZNG1A, SQLE, MRPS35, EXOC6, ISLR, SLC30A9, ATP6V1F, SAMHD1, VAMP3, DRC2, RDH16, CRP, CLN8, AP1M2, ENGASE, EDEM1, RPS6KL1, SYPL1, SPATA21,
MYO1G, OMA1, HEMK2, MS4A7, FZD1, PANX1, REEP6, SNX17, COMMD5, LRRCC1, RPAP2, TEX46, VWC2L, TYMS, LRBA, GNB5, TRIM33, PYROXD1, PLA2G2D, FDXR, B3GNT4, UGT3A1, RALA, RASSF7, RPS28,
GPR137, WBP2NL, GPAT4, CUL4B, HYCC2, MRTFB, SPRR3, PLIN3, MOG, PURG, RPS2, GNAO1, BTBD3, SPMIP8, HIKESHI, ACSF3, SMYD4, OMG, MBOAT1, CAMKMT, ZFTRAF1, ZZZ3, ZIK1, IL16, DUSP28,
MCPH1, PPP1R27, HAND1, MGAT4B, DOCK5, NHP2, KCTD4, ZNF519, RARRES1, BCL2L12, VPS50, B4GALNT3, PSMC6, ABCB8, SH3TC1, ENDOD1, ADGRF4, RAB39A, ANO6, ASB11, DOCK11, DBH, LRRC75B, SARNP, TSLIG3C,
APLF, ZNF846, CHD4, ZNF729, VSIG10L, MAB21L2, PPP2R3C, TEFM, CD2BP2, CCDC81, CCNB2, CHCHD2, ABLIM2, NPAS4, AP1AR, YJU2B, HSF2, ACE2, SEMA4A, ITGA6, SLC12A8, KMT2C, ZNF804A, SUFU, UCP3,
KIF18A, RAD51AP1, ABCD3, BFSP1, ANKRD13D, SYTL5, GFY, PKHD1L1, C3orf62, ZBTB18, POU2AF1, HERC6, IL20RA, SERTAD2, ELAPOR2, C2CD4A, DPYSL4, DFFA, PHRF1, ZFYVE19, NAA15, CETN3, SPATA31F1, CLDN6, CPEB2,
TMEM174, ABCG2, CCDC70, DNMT3A, ASTE1, RRM2B, OAZ2, FAM120B, TRIM42, TSLP, TSTD1, TSC22D1, FOXA3, TMEM234, VANGL2, NIPSNAP2, THAP1, CPVL, MAG, SCNM1, GPR18, CPEB1, AVPR2, METTL3, PSMD7,
DGKK, SFTPD, ARHGAP10, UGT2B28, CEP250, NAIF1, CNTLN, TMC6, CDV3, GOLGA4, NOP9, GPX2, RIC8A, CCL4, PLCE1, DUSP2, PDILT, TMEM80, RAP2C, TUT1, LIMK1, XPNPEP2, EGFL7, FBXO46, PFN3,
HGS, ITGB3BP, CRYGS, TMTC2, VSX1, PLCB2, CYTH1, IDUA, PPP1R3A, MIDEAS, HSPBP1, SIRPB1, KNSTRN, PSMC1, DEGS1, CUL3, INPP5B, LIPE, GNA14, PRDX1, LRRC20, APBB1, ALS2CL, PLA1A, CD4,
RPP30, ZNF48, TOPBP1, POU3F4, PIP5KL1, DCBLD1, FZR1, MAGEB16, LYPLA1, CNIH1, PAQR9, IGBP1, ARHGAP22, RPS23, ADAM19, COG7, ELOC, CYP24A1, MLC1, PITHD1, EIF5B, MFSD6L, VAT1L, ATP6V1G3, ZDHHC13,
GFPT2, SRRT, PSMB1, FAM169A, DIABLO, CNRIP1, FSIP2, IL10RA, USP50, RNMT, TMEM9B, FKBP9, IPO13, ARF5, SLC10A5, GYS1, VDR, MTAP, CCDC8, DAP3, FAM185A, RASSF2, DBNL, FAM171A2, POU4F2,
SCMH1, HMOX1, GNAQ, SLAMF9, COXFA4, CXCL3, FBXO44, MPG, GMPR, ZBTB6, NCBP1, MRPS18B, RNF222, GSTZ1, UGT8, SNED1, SCAND1, EIF6, BCL2L15, ARHGEF37, TAS1R1, PTGIR, FRG1, APOC2, NBEAL2,
GLE1, LCN12, PGAP4, ITGAX, THBS2, PLEKHA3, AMOTL1, FIBP, SAMD4A, ZNF691, HELB, TMEM252, DIPK1A, C8A, CRBN, GRIPAP1, WDR70, ACRBP, PAICS, BPIFC, LNPEP, ACLY, ZNF280C, LMO1, GCNT1,
GOLT1A, RTL8C, DOK1, UTP4, MCOLN1, CHST4, CMTM8, ARHGAP35, TPGS1, KLC2, SLC35G1, LOC390937, DSN1, IL17F, APOBEC4, EHMT1, QNG1, TJP3, NFATC2, SPATA18, GJD2, UBE3C, CLCN6, SAMD15, HDGF,
COPB2, SMARCAL1, LSS, CARHSP1, BCL2L1, IZUMO1, PLP2, TMLHE, TPP1, PHC3, SLC4A1, GRPR, TULP4, MCRS1, RAD54B, NFIL3, HTT, DECR1, SHISA4, KCNA6, C10orf62, APOC4, FBRS, NLRP12, C16orf54,
FABP6, MDFIC, KCTD2, GNPAT, BCLAF3, RRAGC, ACER1, STPG3, C5orf47, G0S2, GFAP, SERP1, DCAF8, FBXL13, DHX57, RPL6, AOX1, APOBEC2, FSTL1, CD96, BCL7B, ABCA3, BFAR, TNNT2, UIMC1,
SHQ1, PAXBP1, GP9, APOA4, THEM5, TOP1MT, CRAT, HECTD2, TPH2, MAPK3, RHOG, SOX10, IGF1, DRAXIN, METTL14, TRPM5, ATP6AP2, OR5I1, CUL5, RIGI, EDF1, BCKDK, EXOSC1, IQSEC1, AZIN1,
SERPINB1, GNAT1, RPL13A, CLEC6A, POMT1, DACT2, DNAJA2, KCNIP1, MORN3, FASTKD5, HEATR6, CYB5R2, SPTLC1, SBK3, IFT88, BBS1, LSP1, TRAF3, SLC22A2, PDK4, CDK16, KCNH5, GPR37L1, PPM1G, CCT8L2,
UBE4B, DMRTA1, P2RY2, MAT1A, PPP2R1A, CDK2AP1, CCP110, ZNF518A, FGF21, ZAP70, GOLGA5, PHF12, EFCAB11, RNF217, RAB44, APPBP2, CCL1, SELENOS, DUS1L, KATNIP, MSH2, N4BP2L1, MTRR, HLCS, KIFC1,
DKK4, ATP5F1D, STX6, DAD1, MAP4K5, RSU1, CSPG4, FKBP3, RCC1L, WDR59, WIPF1, FABP12, METTL15, TRPM7, UFSP2, FAM168B, CNN3, SHE, ZNF263, PSKH1, FA2H, JADE3, DDRGK1, PCDH10, GABRG1,
ARFGEF1, OR51D1, PKP1, EXOSC3, ZBTB12, RIC3, KRT76, DNALI1, CCDC102A, VRK2, MYO15A, TMEM26, LRP2, CFAP52, AJUBA, ERLIN2, TRIM2, TNNT3, TYR, PLEKHS1, PDK3, FASTKD1, UHRF2, ALLC, SERPINI1,
PWP1, PNKD, TPD52L3, TMCO4, SEC16B, KCNS3, UBR1, NDUFB3, COL4A1, GLRA4, SRGAP2, CDC42BPB, PRPF40B, RPTN, OR56A4, CDC20, SPN, CCL2, ANO2, RPS6KB1, MCC, RBM22, FGL2, DENND4A, MYDGF,
LCMT1, LAMB3, DHCR7, CD164L2, SMAD6, SIT1, RPRD1B, ING1, MSTO1, CCDC28B, EID1, PI4K2B, VPS51, KCNMB1, RAP1GAP, KDM8, SCARF2, DSCC1, CMTM2, UBE2D2, TMEM160, ZDHHC4, DOCK9, PABPC5, SOX5,
USP16, ANKMY1, BAIAP2L1, SIGMAR1, RUBCNL, ATOH1, APOA5, SIN3B, SH3GLB2, H3C8, USP12, EXOG, ADAT1, WDR18, SLC5A7, SLAMF7, SLC25A22, CELA1, PLEKHG4, NPFFR2, HMX3, AUNIP, MEP1A, CD99L2, RNF103,
EMCN, MATN1, FRS3, ZNF3, TRIM16, CPLX4, C17orf75, GLT1D1, GARS1, CFAP97, PAX9, EDA2R, HEBP1, E2F4, USP27X, B3GNT8, ANXA4, BSCL2, HEPACAM, GORASP2, SMG8, MAFK, ZNF474, NLRC3, REX1BD,
ILKAP, LLPH, CCDC125, APBB3, ENSA, SLC5A2, TRAM2, VPS35L, KCNN3, MAP3K13, SPRY3, MTF1, SI, ZNF654, RBPMS2, TNFSF18, MYBL1, PLAAT3, SLC25A24, SPTLC3, NR4A2, METTL21A, DPYSL3, BMAL1, ZNF208,
PSMG2, ARPC2, UNG, SCAMP2, PDE8A, BYSL, ASAP2, IK, VPS16, TPRA1, STK35, PRIMPOL, GUCY2F, RFX1, MAGEA11, GNG7, STYXL1, EFCAB7, TDRD3, C4orf51, POC1A, MMP9, VWA5B1, TAS2R60, GLB1L,
HOXB9, MCMDC2, CLDN7, MLXIPL, FASTKD4, EIF2AK3, GPR142, PLCH2, GK2, RTN3, NAF1, RNF115, ZNHIT2, NDE1, CIDEB, KIF17, MIXL1, F3, MYC, APAF1, FKBP11, SLC4A2, OR4M1, NFXL1, KMT2A,
RABGAP1, PDXK, SLC24A4, RNF34, TREH, TLR6, ACY3, LRRN4CL, DUSP4, MINAR1, OAS1, GALE, WDR91, HOMER3, GCGR, UPF1, NEURL1B, CLN3

Gene set: superficial stratum of r7BL
